Gene set: sensory perception of light stimulus
Species: Homo sapiens
Database: Harmonizome dataset GO Biological Process Annotations 2025
Description: The series of events required for an organism to receive a sensory light stimulus, convert it to a molecular signal, and recognize and characterize the signal. This is a neurological process. (Gene Ontology, GO_0050953)
Link: http://amigo.geneontology.org/amigo/term/GO:0050953
Set type: biological process
Association: gene-biological process associations from curated gene annotations
Measurement: association by literature curation

Genes (102):
- RPGR (retinitis pigmentosa GTPase regulator)
- CABP4 (calcium binding protein 4)
- AOC2 (amine oxidase copper containing 2)
- DRAM2 (DNA damage regulated autophagy modulator 2)
- ATXN7 (ataxin 7)
- ROM1 (retinal outer segment membrane protein 1)
- BBS2 (Bardet-Biedl syndrome 2)
- GRM8 (glutamate metabotropic receptor 8)
- CABP2 (calcium binding protein 2)
- OAT (ornithine aminotransferase)
- GNAT1 (G protein subunit alpha transducin 1)
- VAX2 (ventral anterior homeobox 2)
- DDI2 (DDI proteasomal shuttling factor 2)
- GUCA1B (guanylate cyclase activator 1B)
- WFS1 (wolframin ER transmembrane glycoprotein)
- SLC24A1 (solute carrier family 24 member 1)
- EML2 (EMAP like 2)
- RDH10 (retinol dehydrogenase 10)
- CRYBA4 (crystallin beta A4)
- PRPH2 (peripherin 2)
- RBP3 (retinol binding protein 3)
- TULP1 (TUB like protein 1)
- CRYBG3 (crystallin beta-gamma domain containing 3)
- POU4F3 (POU class 4 homeobox 3)
- SIX3 (SIX homeobox 3)
- CRYBA1 (crystallin beta A1)
- GUCA1C (guanylate cyclase activator 1C)
- ABLIM1 (actin binding LIM protein 1)
- LOC102724652 (crystallin alpha A2)
- USH1G (USH1 protein network component sans)
- EFEMP1 (EGF-like fibulin extracellular matrix protein 1)
- POU6F2 (POU class 6 homeobox 2)
- MED12 (mediator complex subunit 12)
- BEST1 (bestrophin 1)
- IMPG2 (interphotoreceptor matrix proteoglycan 2)
- CRYGA (crystallin gamma A)
- LUM (lumican)
- CRYGC (crystallin gamma C)
- RD3 (RD3 regulator of GUCY2D)
- OPA3 (outer mitochondrial membrane lipid metabolism regulator OPA3)
- TULP2 (TUB like protein 2)
- CRYBB1 (crystallin beta B1)
- NXNL2 (nucleoredoxin like 2)
- TYR (tyrosinase)
- SLC4A10 (solute carrier family 4 member 10)
- COL18A1 (collagen type XVIII alpha 1 chain)
- KRT12 (keratin 12)
- KIFC3 (kinesin family member C3)
- GPR143 (G protein-coupled receptor 143)
- PAX6 (paired box 6)
- ATF6 (activating transcription factor 6)
- SFRP5 (secreted frizzled related protein 5)
- USH1C (USH1 protein network component harmonin)
- CRYGB (crystallin gamma B)
- MYO7A (myosin VIIA)
- CRYZ (crystallin zeta)
- CLRN1 (clarin 1)
- PCDH15 (protocadherin related 15)
- DNAJC19 (DnaJ heat shock protein family (Hsp40) member C19)
- NUDT19 (nudix hydrolase 19)
- PDE6C (phosphodiesterase 6C)
- CRYBA2 (crystallin beta A2)
- CHRNB2 (cholinergic receptor nicotinic beta 2 subunit)
- RPE65 (retinoid isomerohydrolase RPE65)
- TRPM1 (transient receptor potential cation channel subfamily M member 1)
- GUCY2F (guanylate cyclase 2F, retinal)
- GNAT2 (G protein subunit alpha transducin 2)
- CRYBB3 (crystallin beta B3)
- CDH23 (cadherin related 23)
- RGS16 (regulator of G protein signaling 16)
- PITPNA (phosphatidylinositol transfer protein alpha)
- CRYBB2 (crystallin beta B2)
- ADGRV1 (adhesion G protein-coupled receptor V1)
- EYA3 (EYA transcriptional coactivator and phosphatase 3)
- DHRS3 (dehydrogenase/reductase 3)
- NECTIN4 (nectin cell adhesion molecule 4)
- ARR3 (arrestin 3)
- RDH12 (retinol dehydrogenase 12)
- FSCN2 (fascin actin-bundling protein 2, retinal)
- SIX6 (SIX homeobox 6)
- GUCA1ANB-GUCA1A (GUCA1ANB-GUCA1A readthrough)
- PAX2 (paired box 2)
- GPR179 (G protein-coupled receptor 179)
- WHRN (whirlin)
- COL11A1 (collagen type XI alpha 1 chain)
- RABGGTA (Rab geranylgeranyltransferase subunit alpha)
- RAX (retina and anterior neural fold homeobox)
- CNGB1 (cyclic nucleotide gated channel subunit beta 1)
- TH (tyrosine hydroxylase)
- CACNA1F (calcium voltage-gated channel subunit alpha1 F)
- KCNK9 (potassium two pore domain channel subfamily K member 9)
- COL2A1 (collagen type II alpha 1 chain)
- ZIC2 (Zic family zinc finger 2)
- RABGGTB (Rab geranylgeranyltransferase subunit beta)
- CRYGD (crystallin gamma D)
- COL1A1 (collagen type I alpha 1 chain)
- USH2A (usherin)
- EYA4 (EYA transcriptional coactivator and phosphatase 4)
- CABP1 (calcium binding protein 1)
- CRYGS (crystallin gamma S)
- CRYGN (crystallin gamma N)
- MYO9A (myosin IXA)
